Organism: Candida albicans SC5314
Source: Gene Ontology annotations
Aspect: biological process
Evidence codes: IBA biological aspect of ancestor

Genes annotated directly (3):
- CAALFM_C111530CA (sulfonate dioxygenase): involved in, IBA
- CAALFM_C302070CA (uncharacterized protein): involved in, IBA
- CAALFM_CR08310CA (uncharacterized protein): involved in, IBA

Further genes annotated to more specific terms (9):
CAALFM_C105930CA CAALFM_C400060WA CDG1 CIS2 DUG3 HPD1 HYU1 LAP3 PCD1

GO term: sulfur compound catabolic process
The chemical reactions and pathways resulting in the breakdown of compounds that contain sulfur, such as the amino acids methionine and cysteine or the tripeptide glutathione.
Identifier: GO:0044273
Synonyms: sulfur compound breakdown; sulfur compound catabolism; sulfur compound degradation
Parent terms: is a sulfur compound metabolic process; is a catabolic process
Child terms with annotated genes: sulfur amino acid catabolic process (2); glutathione catabolic process (5); coenzyme A catabolic process (1); fatty-acyl-CoA catabolic process (1)
